Disease: X-linked VACTERL association
Species: Xenopus tropicalis
Database: Alliance of Genome Resources disease annotations
Description: A VACTERL association that has material basis in mutation in the ZIC3 gene on chromosome Xq26.3 or the FANCB gene on chromosome Xp22.2.
Identifier: DOID:0111766
Synonyms: VACTERL/VATER Association with Hydrocephalus; VACTERL association with hydrocephaly; VACTERL association with hydrocephaly, X-linked; VACTERL ASSOCIATION, X-LINKED, WITH OR WITHOUT HYDROCEPHALUS; VACTERL-H; VACTERL-H, X-Linked
Parent terms: is a X-linked recessive disease; is a hydrocephalus; is a VACTERL association; is a Macrocephaly
Evidence codes: IEA electronic annotation

Associated genes (1):
- zic3 (Zic family member 3): implicated via orthology, IEA based on ZIC3 (Hsa)
